microRNA set: Syvn1
Species: Mus musculus
Database: miEAA, NPInter mature

microRNAs (15):
mmu-miR-103-3p mmu-miR-107-3p mmu-miR-200b-3p mmu-miR-200c-3p mmu-miR-296-3p mmu-miR-3099-3p mmu-miR-320-3p mmu-miR-330-3p mmu-miR-423-3p mmu-miR-429-3p mmu-miR-450b-3p mmu-miR-494-3p mmu-miR-692 mmu-miR-6921-5p mmu-miR-742-3p
